# RGFP966

Organism: Homo sapiens
Source: Probes & Drugs

Targets (4):
- HDAC1 (histone deacetylase 1): biochemical pActivity 5.5
- HDAC2 (histone deacetylase 2): biochemical pActivity 5.66
- HDAC3 (histone deacetylase 3): biochemical pActivity 7.1
- NCOR2 (nuclear receptor corepressor 2): biochemical pActivity 6.06
